Estrogen signaling pathway
Homo sapiens, miEAA, KEGG mature

microRNAs (1550):
hsa-let-7a-2-3p, hsa-let-7a-3p, hsa-let-7a-5p, hsa-let-7b-3p, hsa-let-7b-5p, hsa-let-7c-3p, hsa-let-7c-5p, hsa-let-7d-5p, hsa-let-7e-5p, hsa-let-7f-1-3p, hsa-let-7f-2-3p, hsa-let-7f-5p, hsa-let-7g-3p, hsa-let-7g-5p, hsa-let-7i-5p, hsa-miR-1-3p, hsa-miR-1-5p, hsa-miR-100-5p, hsa-miR-101-3p, hsa-miR-101-5p, hsa-miR-103a-3p, hsa-miR-105-5p, hsa-miR-106a-3p, hsa-miR-106a-5p, hsa-miR-106b-5p,
hsa-miR-107, hsa-miR-10a-5p, hsa-miR-10b-5p, hsa-miR-1178-3p, hsa-miR-1179, hsa-miR-1183, hsa-miR-1185-1-3p, hsa-miR-1185-2-3p, hsa-miR-1185-5p, hsa-miR-1193, hsa-miR-1199-3p, hsa-miR-1200, hsa-miR-1202, hsa-miR-1207-3p, hsa-miR-1207-5p, hsa-miR-1208, hsa-miR-122-3p, hsa-miR-122-5p, hsa-miR-1224-3p, hsa-miR-1224-5p, hsa-miR-1225-3p, hsa-miR-1226-3p, hsa-miR-1226-5p, hsa-miR-1227-3p, hsa-miR-1229-3p,
hsa-miR-122b-3p, hsa-miR-1233-5p, hsa-miR-1234-3p, hsa-miR-1237-3p, hsa-miR-1237-5p, hsa-miR-1238-3p, hsa-miR-1238-5p, hsa-miR-124-3p, hsa-miR-124-5p, hsa-miR-1243, hsa-miR-1244, hsa-miR-1245b-5p, hsa-miR-1246, hsa-miR-1247-3p, hsa-miR-1248, hsa-miR-1249-5p, hsa-miR-1250-3p, hsa-miR-1252-3p, hsa-miR-1253, hsa-miR-1255a, hsa-miR-1255b-5p, hsa-miR-125a-3p, hsa-miR-125a-5p, hsa-miR-125b-5p, hsa-miR-126-3p,
hsa-miR-126-5p, hsa-miR-1260a, hsa-miR-1260b, hsa-miR-1261, hsa-miR-1266-5p, hsa-miR-1268a, hsa-miR-1268b, hsa-miR-1273h-3p, hsa-miR-1273h-5p, hsa-miR-1275, hsa-miR-1276, hsa-miR-1277-5p, hsa-miR-1278, hsa-miR-1279, hsa-miR-128-3p, hsa-miR-1281, hsa-miR-1283, hsa-miR-1284, hsa-miR-1285-3p, hsa-miR-1285-5p, hsa-miR-1288-5p, hsa-miR-129-5p, hsa-miR-1290, hsa-miR-1292-3p, hsa-miR-1292-5p,
hsa-miR-1294, hsa-miR-1295b-5p, hsa-miR-1296-5p, hsa-miR-1297, hsa-miR-1299, hsa-miR-1301-3p, hsa-miR-1302, hsa-miR-1303, hsa-miR-1304-3p, hsa-miR-1304-5p, hsa-miR-1305, hsa-miR-1306-3p, hsa-miR-1307-3p, hsa-miR-130a-3p, hsa-miR-130a-5p, hsa-miR-130b-3p, hsa-miR-130b-5p, hsa-miR-132-3p, hsa-miR-1321, hsa-miR-1323, hsa-miR-1324, hsa-miR-133a-3p, hsa-miR-133a-5p, hsa-miR-133b, hsa-miR-134-5p,
hsa-miR-1343-3p, hsa-miR-1343-5p, hsa-miR-135a-5p, hsa-miR-136-5p, hsa-miR-137-3p, hsa-miR-138-5p, hsa-miR-139-5p, hsa-miR-140-3p, hsa-miR-140-5p, hsa-miR-141-3p, hsa-miR-141-5p, hsa-miR-142-3p, hsa-miR-142-5p, hsa-miR-143-3p, hsa-miR-143-5p, hsa-miR-144-5p, hsa-miR-145-5p, hsa-miR-1468-3p, hsa-miR-146a-3p, hsa-miR-146a-5p, hsa-miR-146b-5p, hsa-miR-1470, hsa-miR-147a, hsa-miR-148a-3p, hsa-miR-148a-5p,
hsa-miR-148b-3p, hsa-miR-149-3p, hsa-miR-149-5p, hsa-miR-150-5p, hsa-miR-151a-3p, hsa-miR-151a-5p, hsa-miR-151b, hsa-miR-152-3p, hsa-miR-153-3p, hsa-miR-1539, hsa-miR-154-3p, hsa-miR-155-3p, hsa-miR-155-5p, hsa-miR-15a-3p, hsa-miR-15a-5p, hsa-miR-15b-5p, hsa-miR-16-1-3p, hsa-miR-16-5p, hsa-miR-17-3p, hsa-miR-17-5p, hsa-miR-181a-5p, hsa-miR-181b-2-3p, hsa-miR-181b-3p, hsa-miR-181b-5p, hsa-miR-181c-5p,
hsa-miR-181d-5p, hsa-miR-182-5p, hsa-miR-1827, hsa-miR-183-5p, hsa-miR-184, hsa-miR-185-3p, hsa-miR-185-5p, hsa-miR-186-3p, hsa-miR-186-5p, hsa-miR-187-3p, hsa-miR-187-5p, hsa-miR-188-3p, hsa-miR-188-5p, hsa-miR-18a-3p, hsa-miR-18a-5p, hsa-miR-18b-3p, hsa-miR-18b-5p, hsa-miR-1908-3p, hsa-miR-1908-5p, hsa-miR-1909-3p, hsa-miR-190a-3p, hsa-miR-190a-5p, hsa-miR-190b-5p, hsa-miR-1910-3p, hsa-miR-1910-5p,
hsa-miR-1911-5p, hsa-miR-1912-3p, hsa-miR-1913, hsa-miR-1914-3p, hsa-miR-1914-5p, hsa-miR-1915-3p, hsa-miR-1915-5p, hsa-miR-192-3p, hsa-miR-192-5p, hsa-miR-193a-3p, hsa-miR-193a-5p, hsa-miR-193b-3p, hsa-miR-193b-5p, hsa-miR-194-3p, hsa-miR-194-5p, hsa-miR-195-5p, hsa-miR-196a-5p, hsa-miR-196b-3p, hsa-miR-196b-5p, hsa-miR-197-3p, hsa-miR-1972, hsa-miR-1976, hsa-miR-199a-3p, hsa-miR-199a-5p, hsa-miR-199b-3p,
hsa-miR-19a-3p, hsa-miR-19a-5p, hsa-miR-19b-1-5p, hsa-miR-19b-2-5p, hsa-miR-19b-3p, hsa-miR-200a-3p, hsa-miR-200b-3p, hsa-miR-200c-3p, hsa-miR-200c-5p, hsa-miR-202-3p, hsa-miR-202-5p, hsa-miR-203a-3p, hsa-miR-203a-5p, hsa-miR-203b-3p, hsa-miR-204-3p, hsa-miR-204-5p, hsa-miR-205-5p, hsa-miR-2052, hsa-miR-2054, hsa-miR-206, hsa-miR-20a-5p, hsa-miR-20b-3p, hsa-miR-20b-5p, hsa-miR-21-3p, hsa-miR-21-5p,
hsa-miR-210-3p, hsa-miR-211-3p, hsa-miR-211-5p, hsa-miR-2110, hsa-miR-2113, hsa-miR-2115-3p, hsa-miR-2117, hsa-miR-212-3p, hsa-miR-212-5p, hsa-miR-214-3p, hsa-miR-214-5p, hsa-miR-215-3p, hsa-miR-215-5p, hsa-miR-216a-3p, hsa-miR-216b-3p, hsa-miR-216b-5p, hsa-miR-217-5p, hsa-miR-218-1-3p, hsa-miR-218-2-3p, hsa-miR-218-5p, hsa-miR-219a-1-3p, hsa-miR-219a-2-3p, hsa-miR-219a-5p, hsa-miR-219b-3p, hsa-miR-219b-5p,
hsa-miR-22-3p, hsa-miR-221-3p, hsa-miR-221-5p, hsa-miR-222-3p, hsa-miR-222-5p, hsa-miR-223-3p, hsa-miR-223-5p, hsa-miR-224-3p, hsa-miR-224-5p, hsa-miR-2276-3p, hsa-miR-2276-5p, hsa-miR-2277-3p, hsa-miR-2278, hsa-miR-2355-3p, hsa-miR-2355-5p, hsa-miR-2392, hsa-miR-23a-3p, hsa-miR-23a-5p, hsa-miR-23b-3p, hsa-miR-23b-5p, hsa-miR-23c, hsa-miR-24-2-5p, hsa-miR-24-3p, hsa-miR-2467-3p, hsa-miR-25-3p,
hsa-miR-25-5p, hsa-miR-2681-5p, hsa-miR-2682-3p, hsa-miR-26a-1-3p, hsa-miR-26a-5p, hsa-miR-26b-3p, hsa-miR-26b-5p, hsa-miR-27a-3p, hsa-miR-27a-5p, hsa-miR-27b-3p, hsa-miR-28-5p, hsa-miR-2861, hsa-miR-296-3p, hsa-miR-296-5p, hsa-miR-297, hsa-miR-29a-3p, hsa-miR-29b-1-5p, hsa-miR-29b-2-5p, hsa-miR-29b-3p, hsa-miR-29c-3p, hsa-miR-300, hsa-miR-301a-3p, hsa-miR-301b-3p, hsa-miR-302a-3p, hsa-miR-302a-5p,
hsa-miR-302b-3p, hsa-miR-302c-3p, hsa-miR-302c-5p, hsa-miR-302d-3p, hsa-miR-302e, hsa-miR-302f, hsa-miR-3064-3p, hsa-miR-3065-3p, hsa-miR-3065-5p, hsa-miR-30a-3p, hsa-miR-30a-5p, hsa-miR-30b-3p, hsa-miR-30b-5p, hsa-miR-30c-1-3p, hsa-miR-30c-2-3p, hsa-miR-30c-5p, hsa-miR-30d-3p, hsa-miR-30d-5p, hsa-miR-30e-3p, hsa-miR-30e-5p, hsa-miR-31-3p, hsa-miR-31-5p, hsa-miR-3116, hsa-miR-3117-5p, hsa-miR-3119,
hsa-miR-3120-3p, hsa-miR-3121-5p, hsa-miR-3122, hsa-miR-3123, hsa-miR-3124-3p, hsa-miR-3125, hsa-miR-3126-3p, hsa-miR-3126-5p, hsa-miR-3127-3p, hsa-miR-3127-5p, hsa-miR-3129-5p, hsa-miR-3130-3p, hsa-miR-3130-5p, hsa-miR-3133, hsa-miR-3134, hsa-miR-3135b, hsa-miR-3136-3p, hsa-miR-3136-5p, hsa-miR-3139, hsa-miR-3140-5p, hsa-miR-3142, hsa-miR-3143, hsa-miR-3144-5p, hsa-miR-3145-5p, hsa-miR-3148,
hsa-miR-3150a-3p, hsa-miR-3150b-3p, hsa-miR-3153, hsa-miR-3154, hsa-miR-3155a, hsa-miR-3155b, hsa-miR-3157-3p, hsa-miR-3157-5p, hsa-miR-3158-5p, hsa-miR-3160-3p, hsa-miR-3160-5p, hsa-miR-3162-3p, hsa-miR-3163, hsa-miR-3166, hsa-miR-3167, hsa-miR-3169, hsa-miR-3170, hsa-miR-3173-3p, hsa-miR-3174, hsa-miR-3175, hsa-miR-3176, hsa-miR-3177-3p, hsa-miR-3178, hsa-miR-3179, hsa-miR-3180,
hsa-miR-3180-3p, hsa-miR-3183, hsa-miR-3184-5p, hsa-miR-3185, hsa-miR-3187-5p, hsa-miR-3189-3p, hsa-miR-3190-3p, hsa-miR-3190-5p, hsa-miR-3191-3p, hsa-miR-3191-5p, hsa-miR-3192-5p, hsa-miR-3193, hsa-miR-3194-3p, hsa-miR-3196, hsa-miR-3198, hsa-miR-32-3p, hsa-miR-32-5p, hsa-miR-3201, hsa-miR-3202, hsa-miR-320a-3p, hsa-miR-320b, hsa-miR-320c, hsa-miR-320d, hsa-miR-323b-3p, hsa-miR-324-3p,
hsa-miR-324-5p, hsa-miR-326, hsa-miR-328-3p, hsa-miR-328-5p, hsa-miR-329-3p, hsa-miR-330-3p, hsa-miR-330-5p, hsa-miR-331-3p, hsa-miR-335-3p, hsa-miR-335-5p, hsa-miR-337-3p, hsa-miR-338-3p, hsa-miR-338-5p, hsa-miR-339-5p, hsa-miR-33a-3p, hsa-miR-33a-5p, hsa-miR-33b-5p, hsa-miR-340-3p, hsa-miR-340-5p, hsa-miR-342-3p, hsa-miR-342-5p, hsa-miR-346, hsa-miR-34a-3p, hsa-miR-34a-5p, hsa-miR-34b-3p,
hsa-miR-34b-5p, hsa-miR-34c-5p, hsa-miR-3529-5p, hsa-miR-3605-5p, hsa-miR-3606-3p, hsa-miR-3609, hsa-miR-361-5p, hsa-miR-3612, hsa-miR-3613-3p, hsa-miR-3614-3p, hsa-miR-3616-3p, hsa-miR-3616-5p, hsa-miR-3617-5p, hsa-miR-3619-3p, hsa-miR-3619-5p, hsa-miR-362-3p, hsa-miR-362-5p, hsa-miR-3622a-3p, hsa-miR-3622b-3p, hsa-miR-3622b-5p, hsa-miR-363-3p, hsa-miR-3646, hsa-miR-3649, hsa-miR-3650, hsa-miR-3652,
hsa-miR-3654, hsa-miR-3658, hsa-miR-3659, hsa-miR-365a-3p, hsa-miR-365b-3p, hsa-miR-3660, hsa-miR-3662, hsa-miR-3664-3p, hsa-miR-3664-5p, hsa-miR-3665, hsa-miR-3666, hsa-miR-3667-3p, hsa-miR-3668, hsa-miR-367-3p, hsa-miR-3671, hsa-miR-3672, hsa-miR-3674, hsa-miR-3675-3p, hsa-miR-3675-5p, hsa-miR-3678-3p, hsa-miR-3678-5p, hsa-miR-3680-3p, hsa-miR-3681-3p, hsa-miR-3682-5p, hsa-miR-3685,
hsa-miR-3686, hsa-miR-3689a-3p, hsa-miR-3689b-3p, hsa-miR-3689c, hsa-miR-369-3p, hsa-miR-3690, hsa-miR-3691-3p, hsa-miR-3692-3p, hsa-miR-3692-5p, hsa-miR-370-3p, hsa-miR-370-5p, hsa-miR-3714, hsa-miR-371a-3p, hsa-miR-371a-5p, hsa-miR-371b-3p, hsa-miR-372-3p, hsa-miR-373-3p, hsa-miR-374a-3p, hsa-miR-374a-5p, hsa-miR-374b-5p, hsa-miR-374c-3p, hsa-miR-374c-5p, hsa-miR-375-3p, hsa-miR-376a-3p, hsa-miR-376a-5p,
hsa-miR-376b-3p, hsa-miR-376c-3p, hsa-miR-377-5p, hsa-miR-378a-3p, hsa-miR-378a-5p, hsa-miR-378b, hsa-miR-378c, hsa-miR-378d, hsa-miR-378e, hsa-miR-378f, hsa-miR-378h, hsa-miR-378i, hsa-miR-379-5p, hsa-miR-381-3p, hsa-miR-382-3p, hsa-miR-382-5p, hsa-miR-384, hsa-miR-3910, hsa-miR-3911, hsa-miR-3912-5p, hsa-miR-3913-5p, hsa-miR-3914, hsa-miR-3915, hsa-miR-3916, hsa-miR-3918,
hsa-miR-3919, hsa-miR-3922-3p, hsa-miR-3922-5p, hsa-miR-3924, hsa-miR-3925-3p, hsa-miR-3925-5p, hsa-miR-3926, hsa-miR-3927-3p, hsa-miR-3927-5p, hsa-miR-3928-3p, hsa-miR-3929, hsa-miR-3934-3p, hsa-miR-3934-5p, hsa-miR-3936, hsa-miR-3937, hsa-miR-3941, hsa-miR-3943, hsa-miR-3944-5p, hsa-miR-3945, hsa-miR-3960, hsa-miR-3972, hsa-miR-3976, hsa-miR-3978, hsa-miR-409-3p, hsa-miR-409-5p,
hsa-miR-410-3p, hsa-miR-411-5p, hsa-miR-412-3p, hsa-miR-421, hsa-miR-422a, hsa-miR-423-3p, hsa-miR-423-5p, hsa-miR-424-5p, hsa-miR-425-3p, hsa-miR-425-5p, hsa-miR-4251, hsa-miR-4252, hsa-miR-4253, hsa-miR-4254, hsa-miR-4255, hsa-miR-4256, hsa-miR-4257, hsa-miR-4260, hsa-miR-4261, hsa-miR-4262, hsa-miR-4263, hsa-miR-4264, hsa-miR-4268, hsa-miR-4270, hsa-miR-4271,
hsa-miR-4272, hsa-miR-4274, hsa-miR-4276, hsa-miR-4277, hsa-miR-4278, hsa-miR-4279, hsa-miR-4280, hsa-miR-4282, hsa-miR-4283, hsa-miR-4284, hsa-miR-4286, hsa-miR-4287, hsa-miR-429, hsa-miR-4290, hsa-miR-4291, hsa-miR-4292, hsa-miR-4295, hsa-miR-4297, hsa-miR-4298, hsa-miR-4300, hsa-miR-4301, hsa-miR-4304, hsa-miR-4306, hsa-miR-4307, hsa-miR-4308,
hsa-miR-4309, hsa-miR-431-5p, hsa-miR-4310, hsa-miR-4311, hsa-miR-4312, hsa-miR-4314, hsa-miR-4316, hsa-miR-4317, hsa-miR-4318, hsa-miR-432-3p, hsa-miR-432-5p, hsa-miR-4324, hsa-miR-4325, hsa-miR-4328, hsa-miR-433-3p, hsa-miR-433-5p, hsa-miR-4420, hsa-miR-4422, hsa-miR-4423-5p, hsa-miR-4424, hsa-miR-4428, hsa-miR-4430, hsa-miR-4433a-3p, hsa-miR-4433a-5p, hsa-miR-4433b-5p,
hsa-miR-4434, hsa-miR-4436b-5p, hsa-miR-4438, hsa-miR-4439, hsa-miR-4441, hsa-miR-4443, hsa-miR-4447, hsa-miR-4448, hsa-miR-4450, hsa-miR-4453, hsa-miR-4455, hsa-miR-4458, hsa-miR-4465, hsa-miR-4467, hsa-miR-4468, hsa-miR-4469, hsa-miR-4471, hsa-miR-4472, hsa-miR-4476, hsa-miR-4478, hsa-miR-448, hsa-miR-4480, hsa-miR-4482-5p, hsa-miR-4485-5p, hsa-miR-4488,
hsa-miR-4489, hsa-miR-4490, hsa-miR-4493, hsa-miR-4495, hsa-miR-4496, hsa-miR-449a, hsa-miR-449b-3p, hsa-miR-449b-5p, hsa-miR-4500, hsa-miR-4505, hsa-miR-4508, hsa-miR-450a-1-3p, hsa-miR-450a-2-3p, hsa-miR-450b-5p, hsa-miR-4510, hsa-miR-4511, hsa-miR-4512, hsa-miR-4514, hsa-miR-4516, hsa-miR-4517, hsa-miR-4518, hsa-miR-4519, hsa-miR-451a, hsa-miR-451b, hsa-miR-452-5p,
hsa-miR-4524a-3p, hsa-miR-4524a-5p, hsa-miR-4524b-3p, hsa-miR-4524b-5p, hsa-miR-4525, hsa-miR-4526, hsa-miR-4530, hsa-miR-4533, hsa-miR-4534, hsa-miR-4537, hsa-miR-4538, hsa-miR-4539, hsa-miR-454-3p, hsa-miR-454-5p, hsa-miR-4540, hsa-miR-455-3p, hsa-miR-455-5p, hsa-miR-4632-3p, hsa-miR-4635, hsa-miR-4638-3p, hsa-miR-4638-5p, hsa-miR-4639-3p, hsa-miR-4639-5p, hsa-miR-4640-5p, hsa-miR-4641,
hsa-miR-4642, hsa-miR-4643, hsa-miR-4644, hsa-miR-4646-3p, hsa-miR-4646-5p, hsa-miR-4648, hsa-miR-4649-3p, hsa-miR-4649-5p, hsa-miR-4650-3p, hsa-miR-4650-5p, hsa-miR-4651, hsa-miR-4652-3p, hsa-miR-4652-5p, hsa-miR-4656, hsa-miR-4659a-3p, hsa-miR-4659a-5p, hsa-miR-4659b-3p, hsa-miR-4659b-5p, hsa-miR-466, hsa-miR-4660, hsa-miR-4661-5p, hsa-miR-4662a-3p, hsa-miR-4664-5p, hsa-miR-4665-5p, hsa-miR-4666a-3p,
hsa-miR-4666a-5p, hsa-miR-4666b, hsa-miR-4667-3p, hsa-miR-4667-5p, hsa-miR-4668-3p, hsa-miR-4668-5p, hsa-miR-4671-3p, hsa-miR-4672, hsa-miR-4675, hsa-miR-4677-3p, hsa-miR-4678, hsa-miR-4679, hsa-miR-4680-5p, hsa-miR-4682, hsa-miR-4684-5p, hsa-miR-4685-3p, hsa-miR-4686, hsa-miR-4688, hsa-miR-4689, hsa-miR-4690-3p, hsa-miR-4691-3p, hsa-miR-4691-5p, hsa-miR-4692, hsa-miR-4693-3p, hsa-miR-4695-3p,
hsa-miR-4695-5p, hsa-miR-4696, hsa-miR-4697-5p, hsa-miR-4698, hsa-miR-4699-3p, hsa-miR-4700-5p, hsa-miR-4703-3p, hsa-miR-4704-3p, hsa-miR-4704-5p, hsa-miR-4706, hsa-miR-4708-5p, hsa-miR-4709-3p, hsa-miR-4709-5p, hsa-miR-4710, hsa-miR-4711-5p, hsa-miR-4714-5p, hsa-miR-4716-3p, hsa-miR-4716-5p, hsa-miR-4717-5p, hsa-miR-4719, hsa-miR-4720-3p, hsa-miR-4720-5p, hsa-miR-4722-3p, hsa-miR-4722-5p, hsa-miR-4723-3p,
hsa-miR-4723-5p, hsa-miR-4724-5p, hsa-miR-4725-3p, hsa-miR-4725-5p, hsa-miR-4726-5p, hsa-miR-4727-5p, hsa-miR-4728-5p, hsa-miR-4729, hsa-miR-4731-3p, hsa-miR-4731-5p, hsa-miR-4732-5p, hsa-miR-4733-3p, hsa-miR-4733-5p, hsa-miR-4734, hsa-miR-4735-3p, hsa-miR-4735-5p, hsa-miR-4736, hsa-miR-4739, hsa-miR-4740-5p, hsa-miR-4741, hsa-miR-4742-3p, hsa-miR-4743-3p, hsa-miR-4743-5p, hsa-miR-4747-5p, hsa-miR-4749-3p,
hsa-miR-4749-5p, hsa-miR-4750-3p, hsa-miR-4753-3p, hsa-miR-4753-5p, hsa-miR-4755-3p, hsa-miR-4755-5p, hsa-miR-4756-3p, hsa-miR-4756-5p, hsa-miR-4757-3p, hsa-miR-4760-3p, hsa-miR-4760-5p, hsa-miR-4761-3p, hsa-miR-4762-5p, hsa-miR-4763-3p, hsa-miR-4768-3p, hsa-miR-4768-5p, hsa-miR-4770, hsa-miR-4772-3p, hsa-miR-4773, hsa-miR-4774-5p, hsa-miR-4775, hsa-miR-4776-3p, hsa-miR-4777-5p, hsa-miR-4778-3p, hsa-miR-4778-5p,
hsa-miR-4779, hsa-miR-4780, hsa-miR-4781-3p, hsa-miR-4782-5p, hsa-miR-4783-5p, hsa-miR-4784, hsa-miR-4786-3p, hsa-miR-4786-5p, hsa-miR-4787-5p, hsa-miR-4789-3p, hsa-miR-4789-5p, hsa-miR-4791, hsa-miR-4793-5p, hsa-miR-4795-3p, hsa-miR-4795-5p, hsa-miR-4796-3p, hsa-miR-4796-5p, hsa-miR-4797-3p, hsa-miR-4799-3p, hsa-miR-4799-5p, hsa-miR-4801, hsa-miR-4802-3p, hsa-miR-4803, hsa-miR-4804-3p, hsa-miR-483-3p,
hsa-miR-483-5p, hsa-miR-484, hsa-miR-485-5p, hsa-miR-486-3p, hsa-miR-486-5p, hsa-miR-487a-3p, hsa-miR-487b-3p, hsa-miR-488-3p, hsa-miR-488-5p, hsa-miR-490-3p, hsa-miR-490-5p, hsa-miR-491-5p, hsa-miR-492, hsa-miR-493-3p, hsa-miR-493-5p, hsa-miR-494-3p, hsa-miR-495-3p, hsa-miR-495-5p, hsa-miR-496, hsa-miR-497-3p, hsa-miR-497-5p, hsa-miR-498-5p, hsa-miR-499a-3p, hsa-miR-499b-3p, hsa-miR-499b-5p,
hsa-miR-5000-5p, hsa-miR-5001-3p, hsa-miR-5003-5p, hsa-miR-5004-3p, hsa-miR-5004-5p, hsa-miR-5006-3p, hsa-miR-5006-5p, hsa-miR-5007-5p, hsa-miR-500a-3p, hsa-miR-500a-5p, hsa-miR-500b-3p, hsa-miR-500b-5p, hsa-miR-501-3p, hsa-miR-501-5p, hsa-miR-5010-3p, hsa-miR-5010-5p, hsa-miR-5011-5p, hsa-miR-502-3p, hsa-miR-502-5p, hsa-miR-503-5p, hsa-miR-504-3p, hsa-miR-504-5p, hsa-miR-5047, hsa-miR-505-3p, hsa-miR-505-5p,
hsa-miR-507, hsa-miR-508-5p, hsa-miR-5088-3p, hsa-miR-5089-3p, hsa-miR-5089-5p, hsa-miR-510-5p, hsa-miR-511-3p, hsa-miR-511-5p, hsa-miR-512-3p, hsa-miR-512-5p, hsa-miR-513a-3p, hsa-miR-513a-5p, hsa-miR-513b-5p, hsa-miR-513c-3p, hsa-miR-514a-5p, hsa-miR-515-5p, hsa-miR-516b-5p, hsa-miR-5186, hsa-miR-5187-5p, hsa-miR-5189-5p, hsa-miR-518a-5p, hsa-miR-518c-5p, hsa-miR-518d-5p, hsa-miR-518e-5p, hsa-miR-518f-5p,
hsa-miR-5190, hsa-miR-5192, hsa-miR-5193, hsa-miR-5194, hsa-miR-5195-3p, hsa-miR-5195-5p, hsa-miR-5196-3p, hsa-miR-5196-5p, hsa-miR-5197-3p, hsa-miR-5197-5p, hsa-miR-519a-3p, hsa-miR-519a-5p, hsa-miR-519b-3p, hsa-miR-519b-5p, hsa-miR-519c-3p, hsa-miR-519c-5p, hsa-miR-519d-3p, hsa-miR-519d-5p, hsa-miR-519e-5p, hsa-miR-520a-3p, hsa-miR-520b-3p, hsa-miR-520c-3p, hsa-miR-520c-5p, hsa-miR-520d-3p, hsa-miR-520d-5p,
hsa-miR-520e-3p, hsa-miR-520f-3p, hsa-miR-520f-5p, hsa-miR-520g-3p, hsa-miR-520g-5p, hsa-miR-520h, hsa-miR-522-3p, hsa-miR-522-5p, hsa-miR-523-5p, hsa-miR-524-5p, hsa-miR-526a-5p, hsa-miR-526b-3p, hsa-miR-526b-5p, hsa-miR-527, hsa-miR-532-3p, hsa-miR-539-5p, hsa-miR-541-3p, hsa-miR-541-5p, hsa-miR-542-3p, hsa-miR-542-5p, hsa-miR-543, hsa-miR-544a, hsa-miR-544b, hsa-miR-545-3p, hsa-miR-548a-3p,
hsa-miR-548a-5p, hsa-miR-548ab, hsa-miR-548ac, hsa-miR-548ad-5p, hsa-miR-548ae-3p, hsa-miR-548ae-5p, hsa-miR-548ag, hsa-miR-548ah-3p, hsa-miR-548ah-5p, hsa-miR-548ai, hsa-miR-548aj-3p, hsa-miR-548aj-5p, hsa-miR-548ak, hsa-miR-548am-3p, hsa-miR-548am-5p, hsa-miR-548an, hsa-miR-548ap-5p, hsa-miR-548aq-3p, hsa-miR-548aq-5p, hsa-miR-548ar-3p, hsa-miR-548ar-5p, hsa-miR-548as-3p, hsa-miR-548as-5p, hsa-miR-548au-3p, hsa-miR-548au-5p,
hsa-miR-548av-5p, hsa-miR-548aw, hsa-miR-548ay-5p, hsa-miR-548az-3p, hsa-miR-548az-5p, hsa-miR-548b-3p, hsa-miR-548b-5p, hsa-miR-548ba, hsa-miR-548bb-3p, hsa-miR-548bb-5p, hsa-miR-548c-3p, hsa-miR-548c-5p, hsa-miR-548d-3p, hsa-miR-548d-5p, hsa-miR-548e-3p, hsa-miR-548e-5p, hsa-miR-548f-3p, hsa-miR-548f-5p, hsa-miR-548g-5p, hsa-miR-548h-3p, hsa-miR-548h-5p, hsa-miR-548i, hsa-miR-548j-3p, hsa-miR-548j-5p, hsa-miR-548k,
hsa-miR-548l, hsa-miR-548m, hsa-miR-548o-5p, hsa-miR-548p, hsa-miR-548s, hsa-miR-548t-5p, hsa-miR-548u, hsa-miR-548v, hsa-miR-548w, hsa-miR-548x-3p, hsa-miR-548x-5p, hsa-miR-548y, hsa-miR-548z, hsa-miR-550a-3p, hsa-miR-550b-2-5p, hsa-miR-552-3p, hsa-miR-552-5p, hsa-miR-557, hsa-miR-5571-5p, hsa-miR-5579-3p, hsa-miR-558, hsa-miR-5580-3p, hsa-miR-5581-3p, hsa-miR-5581-5p, hsa-miR-5582-3p,
hsa-miR-5582-5p, hsa-miR-5583-3p, hsa-miR-5585-3p, hsa-miR-5586-3p, hsa-miR-5586-5p, hsa-miR-5588-3p, hsa-miR-5588-5p, hsa-miR-5589-3p, hsa-miR-5589-5p, hsa-miR-559, hsa-miR-5590-3p, hsa-miR-5590-5p, hsa-miR-5591-3p, hsa-miR-5591-5p, hsa-miR-564, hsa-miR-567, hsa-miR-5680, hsa-miR-5682, hsa-miR-5685, hsa-miR-5688, hsa-miR-569, hsa-miR-5690, hsa-miR-5691, hsa-miR-5692b, hsa-miR-5692c,
hsa-miR-5693, hsa-miR-5696, hsa-miR-5697, hsa-miR-5698, hsa-miR-570-3p, hsa-miR-570-5p, hsa-miR-5700, hsa-miR-5703, hsa-miR-5706, hsa-miR-571, hsa-miR-573, hsa-miR-574-3p, hsa-miR-574-5p, hsa-miR-576-5p, hsa-miR-578, hsa-miR-5787, hsa-miR-579-3p, hsa-miR-580-3p, hsa-miR-582-5p, hsa-miR-583, hsa-miR-584-5p, hsa-miR-585-3p, hsa-miR-585-5p, hsa-miR-586, hsa-miR-587,
hsa-miR-589-3p, hsa-miR-590-3p, hsa-miR-590-5p, hsa-miR-592, hsa-miR-593-5p, hsa-miR-595, hsa-miR-597-5p, hsa-miR-598-3p, hsa-miR-599, hsa-miR-600, hsa-miR-603, hsa-miR-604, hsa-miR-605-3p, hsa-miR-607, hsa-miR-6072, hsa-miR-6073, hsa-miR-6074, hsa-miR-6077, hsa-miR-6079, hsa-miR-608, hsa-miR-6081, hsa-miR-6083, hsa-miR-6085, hsa-miR-6086, hsa-miR-6088,
hsa-miR-6090, hsa-miR-612, hsa-miR-6124, hsa-miR-6125, hsa-miR-6126, hsa-miR-6127, hsa-miR-6128, hsa-miR-6129, hsa-miR-613, hsa-miR-6130, hsa-miR-6132, hsa-miR-6133, hsa-miR-6134, hsa-miR-615-3p, hsa-miR-6165, hsa-miR-619-3p, hsa-miR-619-5p, hsa-miR-622, hsa-miR-623, hsa-miR-624-5p, hsa-miR-625-3p, hsa-miR-625-5p, hsa-miR-626, hsa-miR-627-3p, hsa-miR-627-5p,
hsa-miR-629-3p, hsa-miR-630, hsa-miR-633, hsa-miR-634, hsa-miR-636, hsa-miR-637, hsa-miR-641, hsa-miR-642a-3p, hsa-miR-642a-5p, hsa-miR-642b-3p, hsa-miR-642b-5p, hsa-miR-644a, hsa-miR-645, hsa-miR-646, hsa-miR-647, hsa-miR-648, hsa-miR-6499-3p, hsa-miR-650, hsa-miR-6501-5p, hsa-miR-6503-3p, hsa-miR-6504-3p, hsa-miR-6505-5p, hsa-miR-6506-5p, hsa-miR-6507-3p, hsa-miR-6507-5p,
hsa-miR-6508-3p, hsa-miR-6508-5p, hsa-miR-6509-3p, hsa-miR-6509-5p, hsa-miR-651-3p, hsa-miR-6510-5p, hsa-miR-6511a-3p, hsa-miR-6511a-5p, hsa-miR-6511b-3p, hsa-miR-6512-3p, hsa-miR-6513-5p, hsa-miR-6514-3p, hsa-miR-6515-5p, hsa-miR-6516-3p, hsa-miR-6516-5p, hsa-miR-652-3p, hsa-miR-653-5p, hsa-miR-654-3p, hsa-miR-654-5p, hsa-miR-655-3p, hsa-miR-655-5p, hsa-miR-656-3p, hsa-miR-658, hsa-miR-660-3p, hsa-miR-663a,
hsa-miR-664a-3p, hsa-miR-664b-3p, hsa-miR-665, hsa-miR-668-3p, hsa-miR-670-3p, hsa-miR-670-5p, hsa-miR-671-5p, hsa-miR-6715a-3p, hsa-miR-6716-5p, hsa-miR-6719-3p, hsa-miR-6720-5p, hsa-miR-6721-5p, hsa-miR-6722-3p, hsa-miR-6726-3p, hsa-miR-6726-5p, hsa-miR-6727-3p, hsa-miR-6728-3p, hsa-miR-6728-5p, hsa-miR-6729-5p, hsa-miR-6731-5p, hsa-miR-6732-5p, hsa-miR-6733-5p, hsa-miR-6734-3p, hsa-miR-6734-5p, hsa-miR-6735-3p,
hsa-miR-6736-3p, hsa-miR-6737-5p, hsa-miR-6738-3p, hsa-miR-6738-5p, hsa-miR-6739-5p, hsa-miR-6741-3p, hsa-miR-6742-3p, hsa-miR-6743-5p, hsa-miR-6747-3p, hsa-miR-6747-5p, hsa-miR-6749-3p, hsa-miR-6750-5p, hsa-miR-6752-3p, hsa-miR-6752-5p, hsa-miR-6754-5p, hsa-miR-6755-3p, hsa-miR-6755-5p, hsa-miR-6756-3p, hsa-miR-6757-3p, hsa-miR-6757-5p, hsa-miR-6758-5p, hsa-miR-676-5p, hsa-miR-6760-3p, hsa-miR-6760-5p, hsa-miR-6761-5p,
hsa-miR-6762-3p, hsa-miR-6763-5p, hsa-miR-6764-3p, hsa-miR-6765-3p, hsa-miR-6765-5p, hsa-miR-6768-3p, hsa-miR-6768-5p, hsa-miR-6769a-5p, hsa-miR-6769b-3p, hsa-miR-6769b-5p, hsa-miR-6770-3p, hsa-miR-6770-5p, hsa-miR-6771-3p, hsa-miR-6771-5p, hsa-miR-6772-3p, hsa-miR-6772-5p, hsa-miR-6773-3p, hsa-miR-6776-5p, hsa-miR-6777-3p, hsa-miR-6777-5p, hsa-miR-6778-3p, hsa-miR-6778-5p, hsa-miR-6779-5p, hsa-miR-6780a-3p, hsa-miR-6780a-5p,
hsa-miR-6780b-3p, hsa-miR-6780b-5p, hsa-miR-6781-3p, hsa-miR-6783-3p, hsa-miR-6783-5p, hsa-miR-6785-5p, hsa-miR-6786-3p, hsa-miR-6786-5p, hsa-miR-6787-3p, hsa-miR-6787-5p, hsa-miR-6788-3p, hsa-miR-6788-5p, hsa-miR-6789-3p, hsa-miR-6789-5p, hsa-miR-6791-3p, hsa-miR-6791-5p, hsa-miR-6792-3p, hsa-miR-6792-5p, hsa-miR-6793-3p, hsa-miR-6794-5p, hsa-miR-6795-5p, hsa-miR-6796-3p, hsa-miR-6797-5p, hsa-miR-6798-3p, hsa-miR-6798-5p,
hsa-miR-6799-5p, hsa-miR-6801-3p, hsa-miR-6804-5p, hsa-miR-6805-3p, hsa-miR-6805-5p, hsa-miR-6807-5p, hsa-miR-6808-3p, hsa-miR-6808-5p, hsa-miR-6809-3p, hsa-miR-6810-3p, hsa-miR-6810-5p, hsa-miR-6811-3p, hsa-miR-6812-5p, hsa-miR-6813-5p, hsa-miR-6814-5p, hsa-miR-6815-5p, hsa-miR-6816-3p, hsa-miR-6816-5p, hsa-miR-6817-3p, hsa-miR-6818-5p, hsa-miR-6819-5p, hsa-miR-6821-5p, hsa-miR-6822-5p, hsa-miR-6824-3p, hsa-miR-6824-5p,
hsa-miR-6825-5p, hsa-miR-6826-3p, hsa-miR-6827-5p, hsa-miR-6829-3p, hsa-miR-6830-5p, hsa-miR-6831-5p, hsa-miR-6832-3p, hsa-miR-6832-5p, hsa-miR-6833-3p, hsa-miR-6833-5p, hsa-miR-6834-5p, hsa-miR-6835-3p, hsa-miR-6836-5p, hsa-miR-6838-3p, hsa-miR-6838-5p, hsa-miR-6841-3p, hsa-miR-6842-5p, hsa-miR-6845-3p, hsa-miR-6846-3p, hsa-miR-6846-5p, hsa-miR-6847-3p, hsa-miR-6847-5p, hsa-miR-6848-5p, hsa-miR-6849-3p, hsa-miR-6852-5p,
hsa-miR-6853-5p, hsa-miR-6854-3p, hsa-miR-6854-5p, hsa-miR-6855-5p, hsa-miR-6856-3p, hsa-miR-6856-5p, hsa-miR-6857-5p, hsa-miR-6858-5p, hsa-miR-6859-3p, hsa-miR-6859-5p, hsa-miR-6860, hsa-miR-6862-5p, hsa-miR-6864-3p, hsa-miR-6864-5p, hsa-miR-6865-5p, hsa-miR-6866-3p, hsa-miR-6866-5p, hsa-miR-6867-3p, hsa-miR-6867-5p, hsa-miR-6868-3p, hsa-miR-6869-5p, hsa-miR-6870-5p, hsa-miR-6871-3p, hsa-miR-6871-5p, hsa-miR-6872-3p,
hsa-miR-6873-3p, hsa-miR-6873-5p, hsa-miR-6875-5p, hsa-miR-6876-3p, hsa-miR-6876-5p, hsa-miR-6878-5p, hsa-miR-6879-3p, hsa-miR-6881-3p, hsa-miR-6882-5p, hsa-miR-6883-3p, hsa-miR-6883-5p, hsa-miR-6884-5p, hsa-miR-6885-3p, hsa-miR-6885-5p, hsa-miR-6886-3p, hsa-miR-6887-5p, hsa-miR-6888-5p, hsa-miR-6889-5p, hsa-miR-6890-3p, hsa-miR-6891-3p, hsa-miR-6891-5p, hsa-miR-6893-3p, hsa-miR-6893-5p, hsa-miR-6894-5p, hsa-miR-7-1-3p,
hsa-miR-7-2-3p, hsa-miR-7-5p, hsa-miR-708-3p, hsa-miR-708-5p, hsa-miR-7106-5p, hsa-miR-7107-5p, hsa-miR-7109-3p, hsa-miR-7109-5p, hsa-miR-711, hsa-miR-7110-3p, hsa-miR-7110-5p, hsa-miR-7111-3p, hsa-miR-7111-5p, hsa-miR-7112-3p, hsa-miR-7113-3p, hsa-miR-7114-5p, hsa-miR-7151-3p, hsa-miR-7154-3p, hsa-miR-7154-5p, hsa-miR-7155-3p, hsa-miR-7155-5p, hsa-miR-7156-3p, hsa-miR-7157-5p, hsa-miR-7158-3p, hsa-miR-7159-5p,
hsa-miR-7160-3p, hsa-miR-7160-5p, hsa-miR-7161-5p, hsa-miR-7162-3p, hsa-miR-718, hsa-miR-744-3p, hsa-miR-744-5p, hsa-miR-7515, hsa-miR-758-3p, hsa-miR-758-5p, hsa-miR-760, hsa-miR-761, hsa-miR-765, hsa-miR-766-3p, hsa-miR-767-3p, hsa-miR-767-5p, hsa-miR-769-5p, hsa-miR-770-5p, hsa-miR-7702, hsa-miR-7705, hsa-miR-7845-5p, hsa-miR-7847-3p, hsa-miR-7850-5p, hsa-miR-7851-3p, hsa-miR-7852-3p,
hsa-miR-7853-5p, hsa-miR-7854-3p, hsa-miR-7855-5p, hsa-miR-7856-5p, hsa-miR-7973, hsa-miR-7977, hsa-miR-802, hsa-miR-8054, hsa-miR-8055, hsa-miR-8059, hsa-miR-8061, hsa-miR-8067, hsa-miR-8068, hsa-miR-8072, hsa-miR-8073, hsa-miR-8076, hsa-miR-8077, hsa-miR-8080, hsa-miR-8081, hsa-miR-8082, hsa-miR-8083, hsa-miR-8084, hsa-miR-8085, hsa-miR-8088, hsa-miR-8089,
hsa-miR-8485, hsa-miR-873-3p, hsa-miR-873-5p, hsa-miR-874-3p, hsa-miR-875-3p, hsa-miR-875-5p, hsa-miR-876-5p, hsa-miR-877-3p, hsa-miR-877-5p, hsa-miR-885-3p, hsa-miR-885-5p, hsa-miR-887-5p, hsa-miR-888-3p, hsa-miR-889-3p, hsa-miR-889-5p, hsa-miR-890, hsa-miR-891a-3p, hsa-miR-891b, hsa-miR-892b, hsa-miR-9-3p, hsa-miR-9-5p, hsa-miR-920, hsa-miR-922, hsa-miR-924, hsa-miR-92a-1-5p,
hsa-miR-92a-2-5p, hsa-miR-92a-3p, hsa-miR-92b-3p, hsa-miR-92b-5p, hsa-miR-93-3p, hsa-miR-93-5p, hsa-miR-935, hsa-miR-937-5p, hsa-miR-938, hsa-miR-939-3p, hsa-miR-939-5p, hsa-miR-940, hsa-miR-941, hsa-miR-942-3p, hsa-miR-943, hsa-miR-944, hsa-miR-95-5p, hsa-miR-9500, hsa-miR-96-3p, hsa-miR-96-5p, hsa-miR-98-3p, hsa-miR-98-5p, hsa-miR-99a-5p, hsa-miR-99b-3p, hsa-miR-99b-5p
